Organism: Homo sapiens
Source: ChEA3 tissue library, upper GI
Content: genes co-expressed with the factor in samples of this tissue

Co-expressed genes (300):
RPL18AP16, RPS24P17, SERTM1, RP11-54D18.4, RPL6P8, C1orf146, RP11-307I14.2, EIF4A1P9, ABCG4, GJC3, RPS18P13, RP11-889L3.4, CGA, RPS2P55, RP3-468K18.5, MS4A14, STK32B, FRG2, AGBL3, NPY1R, LCTL, DZIP3, TMEM121, FGF5, YEATS4,
TMEM91, EXOSC1, RP11-449H3.3, PDXP, RPS18P12, PPY, GAGE10, STPG1, NINJ1, MPPE1, NAALADL2, GBE1, ESYT3, BPNT1, TEFM, DMWD, EFNA5, MLST8, PAN3, GPR158, ZNF587, SPESP1, RP11-17M15.2, LSM14A, AC000367.1,
RPL21P127, PMS2P10, USPL1, CFAP53P1, PRAF2, ZNF644, NPIPB7, BCAS2P2, ORMDL1, RPS27L, HMGN1P14, TIMM10, SCML1, KRT8P12, NARS2, RP11-312A15.3, VAMP2, ASB8, LSM5, ZNF397, PNO1, RP11-484L7.1, LEAP2, ZNHIT1, ACER1,
RPL23AP3, PCDHB1, CARINH, MMAB, AHDC1, REX1BD, PSMC1P5, NPM1P25, DIPK2A, SLC4A1APP1, ZNF26, ARMC10, TRIM41, SMIM10, CCDC124, INTS4, RPL7AP28, ANKRD30BP2, TRABD2A, LMOD3, MTCYBP12, DECR2, EXOC1, GRIN2A, LRTM1,
PLEKHA3, RP11-874G11.1, SCIN, SRGAP1, BKGD, RP11-433A19.2, KRABD3, ZNF414, RP11-925D8.1, PGM3, AC006011.4, SDCCAG8, FBXL17, RANP4, GPM6A, RP11-475E11.9, COX7B, PGBD4, TTYH1, OR9Q1, BICC1, L2HGDH, RPL23AP52, GTF2H5, ATAD3C,
LSM7, FADS3, ITGAX, ZNF99, PLD5, CACNA1A, RPS3AP46, CTD-2515H24.1, SLC3A1, RP11-93O17.2, FAM110B, RP11-179A10.2, MTFMT, LCLAT1, RAD54L2, KANSL3, KLLN, SYT14, MRPL23, OSBPL6, PLIN2, PPP2R5C, EML6, SENP7, RP11-229P13.2,
ITGB8, RIC8B, ZNF25, RPS4XP7, ZNF268, IREB2, PIAS2, DCD, AJAP1, CHST12, PRRG3, CKLF, RP11-617J18.1, CCNI2, CLN3, TTC39C, SLC2A4, RP11-290O12.1, AC006509.7, GCNT4, TPH1, AL354828.1, SLC35D4, NAXE, UBN1,
PPARA, ARID3A, WIPF3, PPM1N, PCDHGA10, USP8, SHOX, MYOG, KLHL34, RILPL1, SPATA17, MTHFD2P1, RP11-463D19.2, SCYL3, DBN1, PLA2G4C, PRCP, PARP15, ASMT, NR6A1, HTATSF1P1, SLC13A5, SEPTIN7P9, NACA2, STRIP2,
AMN1, RP5-994D16.11, NABP1, MIXL1, TTC19, NTNG1, TNFRSF9, REV1, TMEM106B, RIC3, CTD-2062F14.2, ZNF112, B4GAT1, RSRC2, RPL7P38, OXSM, SEC23IP, ARHGEF26, PBLD, OST4, SPATA4, RP1-34L19.1, CTC-451P13.1, RAD51C, TNFRSF13C,
SDC3, MIMS1, C9orf153, RP11-307A17.2, YIPF4, ZNF100, TFDP2, CNR2, VAPA, CFAP69, RP3-455H14.1, DNAJC18, RNASEH2B, RP11-154D6.2, SLC35F2, ESRRB, KB-1980E6.2, ZNF516, CAMK2D, CPEB1, RPS14, ME2, USF1, MTMR7, NOX5,
AC008810.1, AL135745.1, RP11-325O24.5, TCEAL4, RP5-928E24.4, MIA2, SFI1, GRAMD4P3, RP11-22C8.1, GSTM3, LLNLF-187D8.1, KLB, PLCE1, HS3ST1, DENND10, BROX, RTL10, ATP6V0D2, ZNF426, HNRNPA1P40, SLC35E3, ZNF70, ZSWIM7, DRC8, IL5RA,
NDUFB7, CARD8, CYP4F30P, GTF2IP13, SEH1L, LCMT2, MRPL1, FRA10AC1, TCTN1, ZBTB35, ARL17A, RP11-7G12.1, TCEAL8, RP11-79E3.1, C1orf167, SLC60A2P1, PINLYP, AVL9, RIT1, MTO1, ADAM17, EYA1, TWIST2, GDPGP1, SNX29P2

Transcription factor: ZNF500 (zinc finger protein 500)
